erythrokeratodermia variabilis et progressiva 3
Danio rerio, Alliance of Genome Resources disease annotations

An erythrokeratodermia variabilis that is characterized by normal skin at birth but develop hyperpigmentation and scaling at sites of friction in childhood, with progression to near-confluent corrugated hyperkeratosis, palmoplantar keratoderma, and transient figurate erythema and that has material basis in heterozygous mutation in the gene encoding connexin-43 (GJA1) on chromosome 6q22.

Identifier: DOID:0080249
Synonyms: MIM:617525
Parent terms: is a erythrokeratodermia variabilis; is a autosomal dominant disease
Evidence codes: IEA electronic annotation

Associated genes (2):
- gja1a (gap junction protein alpha 1a): implicated via orthology, IEA based on GJA1 (Hsa)
- gja1b (gap junction protein alpha 1b): implicated via orthology, IEA based on GJA1 (Hsa)
